abnormal neural fold formation
Mus musculus (genes given as human orthologs), Harmonizome dataset MPO Gene-Phenotype Associations

any anomaly in the process by which the edges of the neural plate thicken and move up to form a U-shaped structure called the neural groove (Mammalian Phenotype Ontology, MP_0004837)

Link: http://www.informatics.jax.org/searches/Phat.cgi?id=MP:0004837
Set type: phenotype
Association: gene-phenotype associations from phenotyping studies of knockout mice
Measurement: association by various assays depending on phenotype

Genes (28):
SMARCC1, TBXT, HECTD1, LMO4, CSNK2A1, BCL10, ZIC2, PAX3, NODAL, MESP1, DISP1, JARID2, TFAP2A, FGF8, STK11, POR, GPR161, CITED2, HIF1A, TCOF1, MIXL1, AMBRA1, GRHL2, POGLUT1, FGFR1,
SMO, VCL, TCF7L1
